SW1417
Homo sapiens, Harmonizome dataset CCLE Cell Line Gene Expression Profiles

Set type: cell line
Association: gene-cell line associations by differential expression of gene across cell lines
Measurement: gene expression by microarray

High expression (236):
LY6G6C, KRT74, TMEM198, FASLG, BRS3, PTGER2, EDAR, KRT20, MGAT5, BCL2L1, GABRA3, ZNRF3, DCUN1D3, MRGBP, KRTAP3-1, DEPDC7, SHH, CPLX2, CCL24, C15orf62, CTDSPL, TMT1B, LRRTM1, GLIS3-AS1, LOC100505782,
ASCL2, TREH, SYT7, DKK4, OGFR, PWWP3B, HOXA7, TTI1, LY6G6D, SP5, CYP4F8, SH3TC2, KRT40, C19orf48P, GAD1, UBE2C, DDAH2, LSMEM1, PTCH1, CD46, TMEM139, CADPS, SUGCT, VIP, TMEM45B,
CYTH2, MC3R, SLC2A1, CST3, CHST4, APCDD1, NAA20, MSX2, CSTF1, IFRD2, LOC100652770, NOTUM, NKD1, NGFR, RGSL1, DGCR5, CERS6, RBP1, MST1R, DDX6, KCNH8, RETREG2, GPR155, TMEM47, ARHGAP12,
HOXA-AS3, KRT36, NKD2, LYRM1, SEMA3B, ADAMTS14, SPTBN5, DUSP18, RTKN, KDM7A, ABRA, NTRK2, RNF43, PPP1R14D, GGH, PABIR2, ACTR3C, RALY, CTNNA2, CST5, EFNA4, CLRN3, HOXB2, SYS1, LARGE2,
ZNF460, NEBL, NTSR1, FPR3, STMN3, SCN5A, ANO1, FOXQ1, KLK7, COL9A3, AXIN2, GRPR, GZMB, PTK7, VSNL1, UTP14A, REG3A, XRN2, CPXCR1, KHK, GPSM2, FRMPD1, OXR1, ACTN4, ACTR5,
KLK10, ABHD11, SPNS2, GOLGA7B, GSTP1, TUSC2, LOC93432, CRNKL1, HSPBP1, CYP4F2, TMEM255B, TSC22D1, EHF, SLCO4A1, HOXB-AS3, SLC9A3-OT1, ISM2, MYL12B, ROCK2, IL19, LRRC75A, AQP4, IL23A, ADO, ZNF628,
BMP4, DNTTIP1, BCL2L15, CA3, ETV2, PTPRZ1, HOXB9, EHBP1, DIO3, KRTAP4-12, CBLN1, FITM2, PIWIL1, WDR27, SCG2, NT5DC4, MOGAT3, CAB39L, NME6, PKD2L2, IER5L, KRTAP1-1, NAPG, SLU7, SLC35E4,
MALT1, CLDN3, CHD6, PCMTD2, SHF, MROH1, OSBPL10, BATF2, TMCC1, TTPA, KRT23, KLK6, CDKN3, IGFL1, PRAP1, OR2L1P, ZNF214, LOC100505474, HDAC8, VGF, SIGLEC6, PCBP2, ZSCAN12P1, EGR4, APEX2,
CDCP1, ZNF473, PRPF6, FZD10, PRR9, TLDC2, ZNF557, TMPRSS4, PIWIL4, YWHAB, REPIN1, RPP25, RTF2, SUPT4H1, YAP1, DYNLRB1, UNC13A, DISP2, GZF1, NXT1, NDFIP1, IL10, CHPF, POLR1G, HOXB3,
IFT56, DCBLD2, TESC, ZDHHC9, PRSS33, FAM111B, ECRG4, FGF20, RPS21, ZNF326, ID2

Low expression (118):
SAFB2 USP33 PIK3R1 ZNF721 HOXD12 RIT1 DCTN2 TUBE1 RWDD1 SNX3 TRNAU1AP ADH5 WDR86 SEC63 P2RX4 PPT1 BDH2 LRRK2 POU1F1 ASH2L CLN8 CAHM ELP3 PJA2 NCAN
TENM1 RGS13 ZNF264 CEP57L1 DDHD2 TBX15 GOLGA7 COL3A1 MAGEB6 SYCP2L RNF112 LINC00290 TIPRL SLC14A1 ERLIN2 ZNF559 CHD3 PDILT SGTB CDH19 DOK6 ATOH7 DISP1 TRBV7-3 COL28A1
PPM1K LINC01565 GTF2E2 ZNF419 SGCE AHCYL1 LOC100505498 TCF24 TP53I13 DPEP3 ZNF14 GPC5 TRAV13-2 CSN1S1 MAK16 RGS2 GRIK1 TAFA4 OR7D2 SLC25A37 REV3L CPN2 ATP6V1E2 TSPYL4 ATG10
DNAI3 LOC100505878 SACS-AS1 ABCA11P ZNF426 SLC17A8 ENTHD1 CDH13 FCN2 GSX2 MGME1 MAP7D1 SLC2A4 ZUP1 STAT3 SLC9D1 FOXP1 SLC30A4 MRGPRX1 SGSM2 HDGFL3 ZNF395 TNFAIP8 IRF2BPL PLCL1
HSPA4L NFIB PRKACB ARMH1 IGFBP5 VAT1 FGF7 RRN3P3 SRSF4 CDO1 C5orf15 CHIC2 VPS35L LSM1 FBXL13 MIGA1 TRAF3IP2-AS1 ODAD4
